Organism: Homo sapiens
Source: miEAA, miRTarBase mature

microRNAs (14):
hsa-miR-1250-3p, hsa-miR-153-5p, hsa-miR-26b-5p, hsa-miR-30a-3p, hsa-miR-30d-3p, hsa-miR-30e-3p, hsa-miR-3942-3p, hsa-miR-4487, hsa-miR-5003-3p, hsa-miR-5696, hsa-miR-579-3p, hsa-miR-6501-3p, hsa-miR-664b-3p, hsa-miR-6853-3p

microRNA set: CCDC25
